# CCR3 chemokine receptor binding

Organism: Sus scrofa
Source: Gene Ontology annotations
Aspect: molecular function
Evidence codes: IEA electronic annotation

Binding to a CCR3 chemokine receptor.

Genes annotated directly: enables, IEA (4):
CCL27, CCL26, NARS1, CCL11

Identifier: GO:0031728
Synonyms: eosinophil eotaxin receptor binding
Parent terms: is a CCR chemokine receptor binding
